# positive regulation of sister chromatid cohesion

Organism: Sus scrofa
Source: Gene Ontology annotations
Aspect: biological process
Evidence codes: IEA electronic annotation

Any process that activates or increases the frequency, rate or extent of sister chromatid cohesion.

Genes annotated directly: involved in, IEA (4):
- FEN1 (flap structure-specific endonuclease 1)
- RAD21 (RAD21 cohesin complex component)
- C11orf98
- DDX11 (DEAD/H-box helicase 11)

Further genes annotated to more specific terms (4):
- NSMCE2 (NSE2 (MMS21) homolog, SMC5-SMC6 complex SUMO ligase)
- BUB1 (BUB1 mitotic checkpoint serine/threonine kinase)
- SLF2 (SMC5-SMC6 complex localization factor 2)
- SLF1 (SMC5-SMC6 complex localization factor 1)

Identifier: GO:0045876
Synonyms: up regulation of sister chromatid cohesion; up-regulation of sister chromatid cohesion; upregulation of sister chromatid cohesion
Parent terms: is a regulation of sister chromatid cohesion; is a positive regulation of cell cycle process; is a positive regulation of chromosome organization
Regulates: positively regulates sister chromatid cohesion
Child terms with annotated genes: positive regulation of maintenance of sister chromatid cohesion (4)
